Organism: Homo sapiens
Source: Harmonizome dataset LOCATE Curated Protein Localization Annotations
Set type: cellular component
Association: protein-cellular component associations from low-throughput or high-throughput protein localization assays
Measurement: association by data aggregation

Genes (51):
RAB5C TOM1 RUFY1 STX8 VLDLR VPS26A EHD1 WFIKKN1 RAB5B SPHAR SNX2 STAM SNX5 RAB40C ACTN4 SNX16 NDRG1 RABEP1 HTR4 ANKRD27 SNX13 HAP1 SNX4 RBSN SNX17
SPRY2 NISCH CHRM2 TRAK1 RAB21 RAB25 RPS6KC1 CD151 SH3TC2 RAB4A SNX1 SNX18 EEA1 SNX3 DIAPH2 OCRL LNPEP SNX27 SNX15 CLIP1 SYT9 SNX6 CUBN PTP4A3 RAB5A
ARL2

Gene set: early endosome
A membrane-bounded organelle that receives incoming material from primary endocytic vesicles that have been generated by clathrin-dependent and clathrin-independent endocytosis; vesicles fuse with the early endosome to deliver cargo for sorting into recycling or degradation pathways. (Gene Ontology, GO_0005769)
Link: http://locate.imb.uq.edu.au/searchpages/HumanGO:0005769.shtml
